# negative regulation of CD8-positive, alpha-beta T cell activation

Organism: Canis lupus familiaris
Source: Gene Ontology annotations
Aspect: biological process
Evidence codes: IEA electronic annotation

Any process that stops, prevents or reduces the frequency, rate or extent of CD8-positive, alpha-beta T cell activation.

Genes annotated directly (1):
- DAPL1 (death associated protein like 1): involved in, IEA

Further genes annotated to more specific terms (2):
- VSIR (V-set immunoregulatory receptor)
- ZBTB7B (zinc finger and BTB domain containing 7B)

Identifier: GO:2001186
Parent terms: is a negative regulation of alpha-beta T cell activation; is a regulation of CD8-positive, alpha-beta T cell activation
Regulates: negatively regulates CD8-positive, alpha-beta T cell activation
Child terms with annotated genes: negative regulation of CD8-positive, alpha-beta T cell differentiation (1); negative regulation of CD8-positive, alpha-beta T cell proliferation (1)
